Organism: Caenorhabditis elegans
Source: WormBase anatomy annotations

Genes expressed here (5):
- hcp-3 (Histone H3-like centromeric protein hcp-3): uncertain, WBPaper00005281
- pha-1 (F-box domain-containing protein;FTH domain-containing protein): WBPaper00002047
- egl-5 (Homeobox protein egl-5): WBPaper00040986
- hlh-1 (Myoblast determination protein 1 homolog): WBPaper00001358; WBPaper00002044
- mab-5 (Homeobox protein mab-5): WBPaper00040986

Structure: Cpppapp
Embryonic cell of pedigree Cpppapp.
Identifier: WBbt:0006660
Parent terms: is a body wall muscle cell from C lineage; is a embryonic cell; is a DLR muscle
